microRNA set: negative regulation of DNA endoreduplication (GO:0032876)
Species: Homo sapiens
Database: miEAA, GO Annotations indirect mature

microRNAs (5):
- hsa-miR-151a-3p
- hsa-miR-192-5p
- hsa-miR-193b-3p
- hsa-miR-215-5p
- hsa-miR-26b-5p
